# intestinal iron absorption

Organism: Rattus norvegicus
Source: Gene Ontology annotations
Aspect: biological process
Evidence codes: IEA electronic annotation; ISO sequence orthology; ISS sequence or structural similarity

A process in which iron is taken up from the contents of the intestine.

Genes annotated directly (1):
- Heph (hephaestin): involved in, ISS; IEA; ISO

Identifier: GO:0160179
Parent terms: is a intestinal absorption
